Transcription factor: TAL1 (TAL bHLH transcription factor 1, erythroid differentiation factor)
Species: Homo sapiens
Database: ChEA3 tissue library, muscle
Content: genes co-expressed with the factor in samples of this tissue

Co-expressed genes (300):
ARHGEF15, RAPGEF3, KL, DIPK2B, ADCY4, MMRN2, CDH23, SCARF1, BTNL9, CCM2L, BCL6B, GIMAP8, TMEM273, NOTCH4, DLL4, ESAM, CD300LG, GIMAP6, EFCC1, TIE1, SH2D3C, ICAM2, IQSEC3, SHE, ECHDC2,
EMCN, RP11-327P2.7, ROBO4, GIMAP1, MLXIPL, SEMA3G, KANK3, GRIP2, HSPA12B, GIMAP4, CD93, CDH5, FGD5, ADGRF5, AC255361.1, GPIHBP1, PLCD4, RP11-426L16.10, SIRT5, VWF, SOX7, MYORG, KCNT1, PGAM2, ERG,
DOP1B, RASA4, GSTM2, SOX13, SLC38A3, C1QTNF9, SLC47A1, NPR1, PECAM1, CARD8, CYTH1, PIK3C2B, RNASE1, TDRD10, SLC27A1, ZNF366, USP2, ADSS1, GRTP1, CKMT2, CHKB-CPT1B, C2orf68, TM4SF18, TRIM7, KCNA7,
PCDH1, NDRG2, PFKFB1, UQCC1, SLC29A2, SLC17A7, TMEM266, ANK1, FBP2, MKNK1, AKAP1, ATXN7L2, P2RY2, C6orf136, MOB3C, LOXHD1, TRIM54, SNRNP35, COQ10A, MAOB, SCN4B, PHKG1, PER1, AAMDC, STAC3,
CBFA2T3, MVB12B, PERM1, CLEC1A, RPL3L, COQ8A, PTPN3, COQ9, DMTN, ANKRD40, ALS2CL, NEURL1, SLC36A2, AQP7, RPP14, CLCN1, GPD1, SBK1, CCDC28B, GIMAP7, RP11-291L22.9, ZNF423, TMOD4, ALDH1L1, ADHFE1,
RGMA, F11, MEOX1, MAFB, CHCHD10, RORC, SHANK3, RNF157, MBP, SV2B, MCF2L, SEMA6C, TIMM23B, STAT5B, GOT2, ACSM5, CPT1B, ACSS2, TCAP, CNKSR1, PPIAP13, CEP85, KBTBD12, SMTNL2, HHATL,
CLEC14A, IMPA2, USHBP1, S100A1, PYGM, ALDH5A1, CAMK2B, CARNS1, LGI4, SYPL2, PARVB, EEF1A2, PDGFB, UBAC1, GRK7, HYAL1, PTPRB, GPR157, DGKZ, TUBA8, COX6A2, TPPP2, SLCO2B1, ASPA, LDHD,
SCGB1D2, KLHL38, CYYR1, NOS1, C1orf162, FXYD1, SNX20, ENGASE, PPP1R1A, FAM107A, LRRC25, KLHL33, PACSIN3, PTGR2, CES3, PCDH12, GIMAP5, SCN4A, PLIN5, PEBP4, EGFL7, ASB10, MAPT, DET1, MYOZ3,
CBX7, NOL3, ASB4, RET, TUBA4A, SCN1B, C22orf39, SEC31B, LBX1, CA14, TMEM150C, CX3CL1, MRPS25, ARX, ACHE, MYOZ1, ENO3, TCEA3, SOX18, UBE2D4, CD207, CD38, TOB2, SUOX, ANKRD20A19P,
MFNG, DNAJA4, SLC2A4, ACADVL, TECR, RNF146, SLC25A19, IDH2, KCNJ12, KAT8, MYLK2, CA4, FAM43B, PCBD2, SLC24A3, BDH1, IDI2, CLIC5, KCNA2, CS, DNAJB5, BCL2, CD34, GPT, CRY2,
MAU2, IRF5, PHAF1, SATB1, MACROD1, FHOD1, EZH1, FEM1A, PGM1, ACYP2, IPO13, TMEM143, MLXIP, HOOK2, SDHC, TRIM72, ANKRD23, SEC14L1, SAMM50, CASQ1, ZNF839, DGCR6, APOBEC2, CRAT, PTGES3L,
SEMA4D, RILPL1, MOCS1, ARIH2, OPLAH, AC010646.3, RNF123, ARHGAP25, PNPLA7, FOXO4, SHROOM4, KCNJ11, COQ7, TNNI2, TMEM38A, COX10, CYP4F35P, HLA-DPA1, ACAT1, OGDH, EEPD1, PRKN, MYADML2, CD40, CCL14
